Gene list: MP_ABNORMAL_CIRCULATING_CHEMOKINE_LEVEL
Species: Mus musculus
Database: MSigDB 2026.2.Mm, Mammalian Phenotype Ontology
Description: deviation from the normal levels of any of the class of pro-inflammatory cytokines that attract and activate leukocytes in the circulation
Exact source: MP:0010209

Members (37):
Tnf Cxcl5 Tmem268 Xaf1 Cd44 Smpdl3b Pip4k2c Zc3h12a Ifngr1 Cav1 Usp20 Nlrp3 Spp1 Il18bp Siglece Ackr1 Gpr21 Sting1 Sros1 Ptgs2os Ms4a7 Pglyrp2 Ptpn6 Ackr4 Ccr1
Cabin1 Selenov Mpl Zfpm1 Asah1 Trim8 Selenok Lyn Slc6a14 Pld4 Snx8 Zcchc3
